Relations of Homo sapiens ZMYM1 in MSigDB transcription factor motif sets, through Pathway Commons

ZMYM1 has its expression controlled by SP1.